Organism: Homo sapiens
Source: Harmonizome dataset GO Biological Process Annotations 2025
Set type: biological process
Association: gene-biological process associations from curated gene annotations
Measurement: association by literature curation

Genes (15):
ABCA1, ABCG1, CD163L1, LDLR, LDLRAP1, NPC1, NPC2, OSBP, OSBPL2, RELCH, SERAC1, STARD4, SYCP2, TSPO2, VPS4A

Set: intracellular cholesterol transport
The directed movement of cholesterol, cholest-5-en-3-beta-ol, within cells. (Gene Ontology, GO_0032367)
Link: http://amigo.geneontology.org/amigo/term/GO:0032367
